# kinetochore

Organism: Dictyostelium discoideum
Source: Gene Ontology annotations
Aspect: cellular component
Evidence codes: IBA biological aspect of ancestor; IDA direct assay; IEA electronic annotation; ISS sequence or structural similarity

A multisubunit complex that is located at the centromeric region of DNA and provides an attachment point for the spindle microtubules.

Genes annotated directly (11):
- prpf4B (DYRK family protein kinase): located in, ISS
- bub1 (BUB family protein kinase): is active in, IBA | located in, IEA
- eb1 (microtubule-associated protein EB1): part of, IDA PMID:12134070
- DDB_G0293620 (hypothetical protein): located in, IDA (existence starts and ends during mitotic telophase) PMID:20658257
- DDB_G0273201 (DNA-binding HORMA domain-containing protein): is active in, IBA | part of, ISS
- tacc1 (transforming acidic coiled-coil-containing protein): located in, IDA PMID:20658257
- DDB_G0273727 (DNA-binding HORMA domain-containing protein): is active in, IBA | part of, ISS
- mtaA (XMAP215 family protein): is active in, IBA | located in, IDA (existence overlaps metaphase) PMID:20658257
- mad1 (mitotic spindle assembly checkpoint protein 1): is active in, IDA (existence starts and ends during mitotic metaphase) PMID:19466752; IBA
- mps1 (TTK family protein kinase): is active in, IBA | located in, ISS
- bub3 (WD40 repeat-containing protein): is active in, IBA | located in, ISS

Genes annotated directly: is active in, IBA (12):
- aurK (Aurora family protein kinase)
- DDB_G0276805 (hypothetical protein)
- DDB_G0278587 (hypothetical protein)
- DDB_G0279597 (hypothetical protein)
- DDB_G0288367 (hypothetical protein)
- H3a (histone H3)
- H3b (histone H3)
- H3c (histone H3)
- H3v1 (histone H3 domain-containing protein)
- H3v2 (histone H3 domain-containing protein)
- nudE (Lis-interacting protein)
- plk (polo family protein kinase)

Genes annotated directly: located in, IEA (4):
DDB_G0287675, spc25, DDB_G0291285, DDB_G0279553

Further genes annotated to more specific terms (4):
DDB_G0270150, DDB_G0279531, DDB_G0284147, ndc80

Identifier: GO:0000776
Synonyms: condensed chromosome kinetochore; condensed nuclear chromosome kinetochore
Parent terms: is a intracellular membraneless organelle; is a supramolecular complex; part of condensed chromosome, centromeric region
Child terms with annotated genes: inner kinetochore (1); outer kinetochore (5); RZZ complex (1)
